Hyperphosphatasia-intellectual disability syndrome ORPHA:247262
Homo sapiens, Enrichr library Orphanet Augmented 2021

Set type: genes associated with a disease
Resource: http://www.orphadata.org/

Genes (105):
- SLC37A4 (solute carrier family 37 member 4)
- NUP85 (nucleoporin 85)
- IFRD2 (interferon related developmental regulator 2)
- OXSM (3-oxoacyl-ACP synthase, mitochondrial)
- TMEM147 (transmembrane protein 147)
- MSTO1 (misato mitochondrial distribution and morphology regulator 1)
- PGAP2 (post-GPI attachment to proteins 2)
- DPH2 (diphthamide biosynthesis 2)
- PIGL (phosphatidylinositol glycan anchor biosynthesis class L)
- TTC31 (tetratricopeptide repeat domain 31)
- C19orf48P (chromosome 19 open reading frame 48, pseudogene)
- PIGY (phosphatidylinositol glycan anchor biosynthesis class Y)
- ESYT1 (extended synaptotagmin 1)
- SLC5A6 (solute carrier family 5 member 6)
- MRPL49 (mitochondrial ribosomal protein L49)
- TMCO6 (transmembrane and coiled-coil domains 6)
- TMEM161A (transmembrane protein 161A)
- CDPF1 (cysteine rich DPF motif domain containing 1)
- TCTN3 (tectonic family member 3)
- AUP1 (AUP1 lipid droplet regulating VLDL assembly factor)
- PIGO (phosphatidylinositol glycan anchor biosynthesis class O)
- AAAS (aladin WD repeat nucleoporin)
- DPAGT1 (dolichyl-phosphate N-acetylglucosaminephosphotransferase 1)
- ARFIP2 (ARF interacting protein 2)
- DOLK (dolichol kinase)
- SUMF2 (sulfatase modifying factor 2)
- TUT1 (terminal uridylyl transferase 1, U6 snRNA-specific)
- SLC26A6 (solute carrier family 26 member 6)
- APEH (acylaminoacyl-peptide hydrolase)
- IPO4 (importin 4)
- NOL6 (nucleolar protein 6)
- TMEM208 (transmembrane protein 208)
- FLAD1 (flavin adenine dinucleotide synthetase 1)
- RCE1 (Ras converting CAAX endopeptidase 1)
- EBP (EBP cholestenol delta-isomerase)
- BCS1L (BCS1 ubiquinol-cytochrome c reductase complex chaperone)
- B4GALT3 (beta-1,4-galactosyltransferase 3)
- RRP9 (ribosomal RNA processing 9, U3 small nucleolar RNA binding protein)
- PMPCA (peptidase, mitochondrial processing subunit alpha)
- ALG1 (ALG1 chitobiosyldiphosphodolichol beta-mannosyltransferase)
- TEX264 (testis expressed 264, ER-phagy receptor)
- PGAP3 (post-GPI attachment to proteins phospholipase 3)
- TARBP2 (TARBP2 subunit of RISC loading complex)
- DDX56 (DEAD-box helicase 56)
- APEX2 (apurinic/apyrimidinic endodeoxyribonuclease 2)
- DNPEP (aspartyl aminopeptidase)
- ERAL1 (Era like 12S mitochondrial rRNA chaperone 1)
- TMEM187 (transmembrane protein 187)
- APH1A (aph-1A gamma-secretase subunit)
- PIGV (phosphatidylinositol glycan anchor biosynthesis class V)
- SMPD2 (sphingomyelin phosphodiesterase 2)
- INTS14 (integrator complex subunit 14)
- NR2C2AP (nuclear receptor 2C2 associated protein)
- SLC52A2 (solute carrier family 52 member 2)
- NOP2 (NOP2 nucleolar protein)
- AAR2 (AAR2 splicing factor)
- ZNF408 (zinc finger protein 408)
- ALG3 (ALG3 alpha-1,3- mannosyltransferase)
- CYB561D2 (cytochrome b561 family member D2)
- ZDHHC12 (zDHHC palmitoyltransferase 12)
- TOE1 (target of EGR1, exonuclease)
- INTS5 (integrator complex subunit 5)
- SLC35B2 (solute carrier family 35 member B2)
- FASTKD4 (FASTK mitochondrial RNA regulator 4)
- MCRS1 (microspherule protein 1)
- EFNA4 (ephrin A4)
- JAGN1 (jagunal vesicle mediated transporter 1)
- WRAP53 (WD repeat containing antisense to TP53)
- HSD17B8 (hydroxysteroid 17-beta dehydrogenase 8)
- TMEM186 (transmembrane protein 186)
- SLC61A1 (solute carrier family 61 member 1)
- HSD17B10 (hydroxysteroid 17-beta dehydrogenase 10)
- NAT9 (N-acetyltransferase 9)
- SLC35A2 (solute carrier family 35 member A2)
- APRT (adenine phosphoribosyltransferase)
- REEP4 (receptor accessory protein 4)
- METTL25B (methyltransferase like 25B)
- CLP1 (cleavage factor polyribonucleotide kinase subunit 1)
- COASY (Coenzyme A synthase)
- DPP3 (dipeptidyl peptidase 3)
- MTFP1 (mitochondrial fission process 1)
- GSS (glutathione synthetase)
- EMC9 (ER membrane protein complex subunit 9)
- THOC6 (THO complex subunit 6)
- GMPPA (GDP-mannose pyrophosphorylase A)
- DDX28 (DEAD-box helicase 28)
- MRM1 (mitochondrial rRNA methyltransferase 1)
- DCPS (decapping enzyme, scavenger)
- VPS25 (vacuolar protein sorting 25 homolog)
- MOGS (mannosyl-oligosaccharide glucosidase)
- QARS
- PIGW (phosphatidylinositol glycan anchor biosynthesis class W)
- DRG2 (developmentally regulated GTP binding protein 2)
- FBXL6 (F-box and leucine rich repeat protein 6)
- SLC35H1 (solute carrier family 35 member H1)
- OGFOD2 (2-oxoglutarate and iron dependent oxygenase domain containing 2)
- SCAMP3 (secretory carrier membrane protein 3)
- ITPA (inosine triphosphatase)
- MPDU1 (mannose-P-dolichol utilization defect 1)
- GEMIN4 (gem nuclear organelle associated protein 4)
- SARS2 (seryl-tRNA synthetase 2, mitochondrial)
- ZBTB9 (zinc finger and BTB domain containing 9)
- DDOST (dolichyl-diphosphooligosaccharide--protein glycosyltransferase non-catalytic subunit)
- METTL17 (methyltransferase like 17)
- POP5 (POP5 ribonuclease P/MRP subunit)
